TG(24:1(15Z)/18:4(6Z,9Z,12Z,15Z)/18:2(9Z,12Z))
Homo sapiens, Harmonizome dataset HMDB Metabolites of Enzymes

Link: http://www.hmdb.ca/metabolites/HMDB52302
Set type: metabolite
Association: protein-metabolite associations by manual literature curation
Measurement: association by literature curation

Genes (34):
APOA1, APOA4, APOA5, APOB, APOC3, APOE, CD36, CEL, CES1, CETP, CPT1A, CPT1B, CPT2, DGAT1, DGAT2, LIPA, LIPC, LIPE, LIPF, LIPG, LPL, MGLL, MOGAT1, MOGAT2, MOGAT3,
MTTP, P4HB, PLB1, PNLIP, PNLIPRP1, PNLIPRP2, PNPLA3, PNPLA4, SLC27A1
